Organism: Homo sapiens
Source: Enrichr library ChEA 2022
Set type: target genes near binding peaks of a transcription factor in ChIP experiments
Resource: https://maayanlab.cloud/chea3/

Genes (1591):
VWA3B, TXN, FN1, PLCL2, LLGL2, CNDP2, CITED2, ITCH, SLC22A2, FBRS, GAS1, MAN2B2, KCTD1, FSTL3, TP63, NPHP3, TCF7L1, MND1, CKAP2L, PDE1C, NOMO3, MBOAT1, TMEM102, SPTAN1, TXNIP,
ESR2, EAPP, ITPR1, PROKR1, HSPG2, NR2C1, PTTG2, RBM39, HS3ST6, RBM15, TNRC18, GTF2A1L, CLPTM1, AHNAK, HEPHL1, CLDN18, OTOS, ZNF536, CFD, EMP1, ABO, DCHS2, PHF13, ABTB1, ECT2L,
GPSM1, ENO3, PDP1, SP1, SGSM3, SLC8A1, ALDH5A1, ZNF74, DYNC2H1, BASP1, IL20RA, ANP32B, PIM3, TMBIM6, TUBA1C, IL1B, RCE1, BEND6, E2F2, VDAC1, PDK4, LFNG, KRT15, SFRP4, MRPL55,
PIGK, PHKG2, DSC1, LSM14A, WASF2, ZPLD1, RAB33B, ANKRD30A, SBF1, NEFH, KCTD21, PICALM, USP32, NFE2, SRI, PER3, SIN3A, AMPH, DTNB, ONECUT3, LRP3, TNK2, STEAP4, POMZP3, KCNK6,
RNF208, ATP2B4, SFN, COL12A1, RUFY1, PRPS1L1, NLN, APPL2, LRTM2, ID2, PRMT1, LRFN4, EIF5A, PRL, CDC42BPA, CACYBP, TWIST1, NPY, CACNG4, PRDM6, DMXL2, KDM5A, VEPH1, ZNF287, R3HDML,
SH2B3, PRSS1, CAMK2N1, EGFR, GADL1, HSD17B12, DCAF4L2, SIM2, EGLN2, USP31, ABHD11, IL12A, SKIL, ZFP36L1, PRIMA1, CDH5, RAI14, SPNS2, CHAC2, CXCL5, ADRB2, ZNF652, TPP2, MYO19, MRPL37,
PCMTD2, LAMB3, BTBD9, GSDMA, LSAMP, TMEM222, PRR19, KLHL14, PCDH1, PROKR2, ROCK2, NTSR2, MAP1LC3C, CDH17, CELSR3, CDH10, LRRK1, TMEM18, CAPS2, WIZ, GBX2, CRADD, SLITRK1, CDC42, XPO1,
RASEF, EPHX1, LDHAL6A, EYA2, NEK7, ETS2, VASP, ATG16L2, XRCC3, SPATA16, JPH2, MAPK13, CASP8, DKKL1, PDGFA, ITPA, NT5C, PRPH, UBP1, DGCR6L, FDPS, POLR2H, ZBTB7B, RFPL2, MDFIC,
PRKCZ, EVPL, PTK6, THAP4, CTNNBIP1, RBM44, CTNND2, GRHL2, KCNV1, TRPC6, TRAF3, GRIA1, TAC1, ADAM15, TXNDC11, ACOX3, PSAT1, PNKD, NCS1, MIA2, NAT2, TIMP2, DDO, LPA, CLEC14A,
NSL1, SAP30, DSTN, SLC9A8, RPS14, HUWE1, KIFC2, FOXP4, ADCY9, ETAA1, ATXN10, CTSS, SESN3, TFG, TMPRSS5, CCDC112, ZSWIM6, DAOA, SLC2A4, ANXA4, GPR135, SLPI, SCEL, NOP56, RGS17,
CD82, CHD2, TUBB, ZNF761, LIG4, VSNL1, FAM133B, FBXL7, MTDH, MYH14, KRT18, TCF3, SDC4, ACER3, IREB2, ELL, MEF2C, DOK7, STXBP6, RGPD6, S100A10, MTCH2, AGTPBP1, NANS, MSX2,
SLC5A7, KRT8, ABCB10, SOX4, LENG9, PCDHB1, TUBE1, ESRP2, HDAC8, UPP2, KIF12, SIRT5, IGF2BP3, SLC30A8, S100A6, TMEM182, MTHFR, BCOR, CDCA7L, BCL3, ARHGEF11, OR6B3, RAB11FIP1, OR4D10, ADCY2,
TM4SF4, DNAH5, OR13F1, TMED1, CHAC1, SF3B5, MLLT10, MBD6, ABCA12, SYT1, CAPN5, CPNE8, PARD3B, SLCO5A1, LYZL2, MYEOV, POLR2J2, MMP2, TRIM31, SLC15A1, MYL12B, CRLS1, TTF2, GNE, DIRAS2,
KCNA5, BTBD16, RNF19B, CTLA4, CACNG2, TRAT1, ZFP36L2, PLEKHB1, THEMIS, TMEM53, RSPO2, MAF, DAB2IP, TSC22D4, TIAM2, FCGR1A, FAM53A, MLLT6, RNASE4, CYB5R3, KRT81, SLC7A5, CLIP2, HLF, KATNA1,
NRP2, TLE4, EPHA6, SPEN, ZBED4, TBC1D16, GPR141, RRM2B, PEX5L, RALYL, DYRK3, MRPS18A, SAMD5, GAS2L1, P2RY2, GPCPD1, KDM3A, MSR1, SOX11, GLIS2, NFKB2, CAMSAP1, LRRN3, ARID3A, AUH,
SEC61A1, SACK1E, ENDOD1, TTC4, TCF7L2, PTPMT1, CARHSP1, PTGES3, ACTN1, TAX1BP3, MED13, TBC1D3F, MMP28, TSHZ2, MGAT5B, SYK, NPHS1, FBXL2, UEVLD, PDZRN3, EYA4, PPL, SERTAD3, CCDC82, SLC23A2,
IRS2, RPP40, MDFI, COL9A1, HMG20B, CTRC, ADAM28, PRICKLE2, UMPS, MNX1, TM9SF2, FOXL2, KIF26B, CDKN3, DCP2, CDK2AP2, PPIAL4E, ZEB2, LPP, KCNH3, DYRK2, AGPAT2, TARP, ARHGEF1, GPC5,
TOB1, EPHB3, PRSS38, PHF21A, GDPD2, MCTP1, CRIP1, CDK5R1, ZFP36, INSM1, RUMY4, BBX, TXNRD1, TMEM50B, FLNB, ZDHHC14, NAGLU, SEMA4B, ZNF438, TRAK1, RIC3, MTNR1B, GADD45A, YY1, JUP,
SLC39A14, RPL41, MAX, ARPP21, NMNAT2, NBPF14, CDH18, PKP1, LRFN3, SAP30BP, DLX4, FOXD4L5, SLA, WDR24, STC1, PPP1R15B, ZNF367, RTN4, RRAS, TPM3, TUBGCP2, ADAMTS20, CLEC16A, HSPE1, ANKS6,
EYA1, ABCA13, MECR, ABCC3, ALDH1L2, ARMC5, APOBEC3A, DEFB118, NEFM, DSG2, DPYSL3, GSK3A, CPPED1, DGKD, FAM161A, FZD5, GLI4, EHF, MUC1, SLCO3A1, VIM, SOX2, NAGK, CYP11A1, KCNU1,
MAT2B, TF, ZNF707, BCL6, ERCC5, FOXE1, SUPT16H, UGCG, DDX5, ACOT11, TP53TG3B, ZNF703, OR2K2, ADAMTS3, NMD3, ST14, PLEKHG6, NSUN6, MMP23B, TADA2A, ACOT7, OR4Q3, CPEB4, ECT2, MICAL2,
SPAST, CNOT12, ANXA10, LYPD6B, KCNQ2, SEC14L1, REXO1, MC3R, IGSF3, DYNC1I1, PGA5, GTF2E2, TCP11, NME2, SEMA6B, PLEKHO2, GPBP1, MNT, CTBP2, LALBA, NXNL2, TH, CABYR, TMEM74, ELF1,
CLDN7, ARHGAP21, CD55, INSIG1, RHPN2, FOSL2, ARHGEF19, OR2A5, FAM86B2, UVRAG, FZD6, IRF2BP2, PXDNL, AADAT, STARD4, OR4E2, FUT1, AP4B1, DGUOK, CNN2, CCNK, GPR156, HDDC2, VANGL1, PENK,
HFM1, RGS6, MRPL3, ZNF681, FARS2, INPP4B, COL8A2, BRMS1L, GNS, PAFAH1B1, GIPC1, TCL1A, ATP2B2, CAPN7, ALDH6A1, MTIF3, GRIN3A, PRR15, CLN5, WWC1, PAIP2B, PPP1R3E, MED10, CDK11A, RTTN,
MIER3, PNPLA8, PID1, ETV4, TRAPPC9, TMEM100, TUBB2A, GGA1, DPYSL2, NR2F2, TAB2, SPAG4, JRKL, PNOC, HSD17B3, VCL, DPF3, MTMR2, S100A16, GATAD2A, NME7, RALGDS, TBC1D2, NR3C1, EFEMP2,
SORBS3, CANT1, SUCLG2, POFUT1, FXYD3, MTMR4, ALDH3A1, AFAP1, TNFRSF1A, TRIP10, NRAS, MEOX2, CBLN4, NOTCH1, UST, GPR161, LUM, SORT1, UNC5B, PLAUR, ZBTB2, ISM1, OPA3, SMAD1, GPR157,
IRX5, EDNRB, ZSWIM2, ARHGAP23, STIP1, AZIN1, FAM120AOS, ROBO2, HOXC11, CLDND2, ADAMTSL4, BRPF1, GSDMC, FSCN1, MPRIP, RBL1, GNPNAT1, WSB1, ATP1A1, P2RY1, AKR1B1, RALB, SLC12A7, COX5A, TMEM200B,
CMKLR1, GOLPH3, PCSK6, ANLN, KPNA7, MORN3, HEATR5A, CD9, LMNB1, EFNB2, PDCD6IP, SSBP2, PTPN1, RAPGEF4, ATXN7, EEF2K, CHST7, REL, ITGBL1, POLR2E, CATSPERG, RHEBL1, TLE2, FNBP1L, ZBTB45,
YWHAZ, LRIG1, NUCKS1, ARF1, RIOK2, NR1D1, ZNF397, KCNK5, GOLGA1, LAMA3, MYO1D, CEBPD, SENP7, SLC3A2, KLF13, BTBD10, KBTBD8, DDIT3, BMPR2, ADAMTS19, PLEKHM3, SLC9A4, USP10, SLC25A36, PGS1,
JUND, DHX35, IER2, PRPF8, RAN, HAAO, DNLZ, GPR132, CA13, OR1D5, GYG1, FABP12, ARL4A, SPTBN1, TYR, CDR2L, TMEM154, SH2B1, POLR2J, HMCN1, SEMA6A, ABCC5, SMO, TACR1, ZBTB35,
PARD6B, SATB1, SLC39A1, TEP1, SLC7A14, DNAH9, FXR1, KCNH8, UGGT2, WDSUB1, KLHL26, APOL3, PEX10, RXFP3, VAMP3, RNF187, BRI3, NPW, KCTD15, PCDH9, TRAF4, GFI1, CST7, RAB6C, ZNF280B,
BCAS4, PRMT2, TSPYL5, LATS2, NDST1, BIN1, NBPF6, IDH1, SMTNL2, THNSL1, PSMG4, ZNF764, CACNA2D4, TGM2, GALNT2, ASAP2, LNPEP, RNF32, COL1A2, CLASP2, DTX2, EXD2, SHQ1, RARB, CNOT10,
TPCN2, GCNT1, ID1, UACA, CLDN16, GRAPL, PRDM9, STX16, DOCK10, ITGA6, CGB7, PAQR5, FAM171B, MEGF11, RIPK4, ASCL4, RPS3, URB2, ALK, BBS9, JUN, LRP11, OPTN, SCFD1, ADCYAP1R1,
GRAP, BCL10, ALDH8A1, FLRT3, MTA3, DDAH1, RYR1, POLE4, NAALADL2, SNAPIN, LCE2A, MYRIP, FCHO2, FOXD1, POU6F2, FBXL3, ZCCHC7, ZBTB7A, SLC6A19, AGRN, NUDT4, CD46, ZSCAN20, JAK2, PPFIBP2,
ZCWPW1, TNS3, GATA6, UBC, ZNF860, SPINK5, ADAM22, CD83, OR13C9, TJP3, MAN2C1, TSPAN15, POLR2J3, TRIM36, DEFB116, TRIM69, FERMT1, APOL1, PEF1, SNX16, MKRN1, DCT, AKR1C1, ZNF629, CHRAC1,
PHF19, SERTAD2, DEGS1, RAD9B, IER5, GATA4, UBE2U, MBOAT7, NECAB1, RSPH3, HAS2, PIK3R1, PCNT, TAOK3, ATG16L1, SIX5, SORCS2, OR4A47, LRRN2, PFKFB3, CBX4, NPAS3, DTX4, TNIP1, MCF2L2,
TRIM55, PGC, KITLG, OSMR, VSIG10L, ZC3H4, SRR, ADRM1, FRG1, PGPEP1L, SLCO1C1, FYN, B3GAT1, CYB5B, RPS6KA1, ZNF8, STXBP3, SH2D3C, CDK5RAP3, SPATA2L, BIRC3, GZF1, SYNRG, DCTN6, CADM2,
SAMD4B, SRPRB, ANXA1, BFSP2, NPBWR1, RBBP6, THRAP3, ITGB8, FAM124B, MDM2, MAPK10, SCN11A, SLC28A3, LAMP1, UNC5CL, COL4A4, MIIP, GDAP1, TTLL1, PCDH20, BCL2L11, IGF2BP1, INF2, CCNY, FBXO7,
SLC25A34, LIMK2, WNT2B, OSGIN2, ELF3, COQ2, CNP, TARM1, UNC45B, LARP1, SPRY3, LRCH3, GOLT1A, ZNF835, ANKRD7, SYPL1, PCCA, S100A2, EFNA4, NADK, OXSR1, ABCA4, CXCR4, EGLN3, UBQLNL,
ACSS2, COL4A1, ISM2, FBRSL1, MPST, SERTAD1, FLNA, PLCB4, BRD2, CELSR1, CDK19, CPA6, DCAF4, MSTO1, SLC25A33, CPOX, OR9A2, SNX9, CDC20, TJP2, SACK1H, ZNF148, CLDN19, UCKL1, ABI3BP,
PRKRIP1, WDFY2, IFNAR2, GPC6, SPON1, ASPG, CSRNP3, KCNE3, TGFA, ANO2, ETV3, ZNF689, VIPR1, LCLAT1, OR5H6, CCDC141, RASA2, SYN2, SLCO2B1, GTF2IRD1, OVOL2, SLC46A3, BPTF, PLEKHG7, STX18,
MTHFD1L, ULK4, FGF14, S100A11, BCL2L1, IPO5, ANO1, ZBTB3, POFUT2, OR1L4, PA2G4, RBMS1, PIK3CA, PTP4A2, MTF1, PRNP, SH3GL1, UHRF2, KCNJ6, GNAQ, GREM2, CACNA1E, PRR5-ARHGAP8, MPPED2, KPNB1,
RAB20, SPAG9, CPB1, XKR4, RASAL1, TFB1M, MIDN, MAZ, SPIRE2, CCNL1, TSEN2, TPD52, DDB2, JAKMIP2, KLF9, NPVF, TMEM161B, SLC25A29, CHD7, PPARGC1B, GPR171, HIGD2A, OSBP, ST18, PEBP1,
GARNL3, PSAPL1, PEPD, ELF2, RAB5B, UBXN2B, RSAD2, RELN, MRPL48, RBM47, MORC3, LRRFIP1, PRR20D, USP6NL, PIP4K2B, TRIM42, TMEM170B, GYPC, GPR149, ZNHIT2, QTGAL, CRCP, SLC25A16, EEA1, TRIM2,
PACS2, LAMA5, RPL7, FOXD4L3, THOC3, IRX4, ANXA2, PTTG1IP, ARHGAP5, NFKBIZ, FAM86B1, TUG1, SVIL, BTRC, SVIP, NCOR2, TNFRSF19, KCNK2, HGFAC, OSBPL2, GRK6, SLC35B4, NTF3, SREBF2, DNAJC9,
DONSON, SPSB1, RPN1, GAP43, UPF3A, TMCC1, SPATA9, SLC28A1, CRISPLD1, CDKN1A, RBM26, ZNF33A, RNH1, FAM81B, SAMD13, RRN3, ADARB1, POM121L12, PLEKHF2, PIP5K1C, PRMT8, VWC2, EPN2, SEL1L2, ASCL1,
UCP1, PRDX1, MRPL38, UNC13B, SLC1A4, NUDT16, MAEL, KLF12, RARG, TMEM126B, ST3GAL5, SMC2, RXRA, ZNF133, NDUFB4, IQGAP3, ENTPD2, ITGB1BP1, LAMC2, CASP9, TMEM52, PPFIA2, NQO1, USE1, TMPRSS3,
RTP3, PACS1, OR6S1, PLXNA2, SENP5, HNRNPK, GINS4, CORO1C, DIO2, CORIN, FZD7, ITGAL, STAC, HIP1R, IQCJ, PTF1A, DYNC1H1, POU4F1, B3GNT3, CEP250, IFRD1, PLP2, SGCD, SP3, PRKAB2,
RPL27A, RALBP1, ATP6V1F, SCNN1B, VOPP1, ZNF184, ARHGEF18, ZNF750, RORB, MYCT1, SPARC, GALNT5, DDX20, PRDM16, DUSP23, ZNF575, KCNH5, MECOM, SLC2A1, CALM3, RAB10, PLEKHH3, FUT4, PRSS8, MAST1,
CSNK1G2, FREM3, ZMYM6, BARX2, CLEC18B, DOCK5, PITX2, SLC26A7, TAX1BP1, NHLRC2, LRP5, CLDND1, LEP, TPBG, FOXN2, HEXIM1, FGD3, ATP1B2, EIF4E3, EPS8L2, GTF2H1, CD300LF, RCN2, KLF2, CCDC47,
GET4, RAB35, NAPEPLD, ZNF727, PALLD, ORAI1, ARL6IP6, TRPS1, TNS1, GPR37L1, WDR18, ITGB4, FUT8, CAPZB, MCAT, PMM1, FAIM, BHLHE40, MPHOSPH9, LMX1B, CHCHD6, MCFD2, NOLC1, MGAT3, HLA-G,
ZNRF4, ABCC1, OXR1, GMFB, PCM1, PCSK5, GGNBP2, PRR12, MFGE8, ZNF735, AVPI1, TTC9, SRCAP, ARL5B, KDM6B, NAGS, GALNT11, CBX3, CAST, LRSAM1, KCNN3, SLC38A2, B3GALNT2, WDR74, ACP6,
HOXC13, CPT1A, NOC4L, PI15, SUSD1, WIPI1, ZNF169, PISD, CHORDC1, GCOM1, PSMF1, CYP1B1, KNG1, OLIG3, SRC, OXGR1, PLSCR5, KBTBD2, LY6G5C, RGS2, STK40, MIB1, MYH10, GGTLC1, CHD1,
CALM1, FA2H, SIAH2, CEACAM16, TMTC2, MRPS10, TMBIM1, REG1A, ZNF385D, ACTB, PGR, FTL, RREB1, NHSL3, PLG, HDAC7, ATAD2, ITGA3, PNPO, PPP1R15A, TRMT11, AKR7A3, NR1I2, TACC2, KNTC1,
SBNO1, RAD18, MAP4K4, IGFBP2, PXMP4, UTP14A, MYCBP2, CARTPT, TMEM44, SP4, PMF1, E2F3, MGST3, STRA8, PPIAL4D, MUC13, CCDC9, EFNA3, PIK3C2B, PHACTR1, SOCS3, FAM171A1, HES2, ASPH, SYT7,
MYB, WDR12, NIPBL, MSH5, KRT80, HHLA1, NIPAL2, EIF3E, CCR1, CRNN, KLHL1, TBC1D3B, BCL2L14, ST3GAL6, RPL10, SH2B2, XPA, DYRK1B, PSMD14, EPS8L3, HMGCS2, ARHGEF16, ALG9, SLC15A4, MRPS28,
OR4F5, TADA1, ITGA8, FOXJ1, DYNLL1, BAIAP2, ZNF407, IMPACT, COX7A2L, LMNA, ITPKC, FARP2, PCDH18, CIRBP, CALN1, SLC9A2, EDN2, LMTK3, CLK1, KALRN, PHF2, SETMAR, TRIM41, DUSP8, PPP2R2A,
ZNF217, VAMP1, NPRL3, SMAD3, CDK14, GPR52, FOSL1, GGA2, TMEM164, NCF1, PCGF3, SLC25A24, TTBK2, CDC42BPB, CENPH, BMP2, ZNF576, PAQR6, SYNJ2, IL15, FAM153B, POTEH, C4BPA, MGAT1, ZIC4,
CNTN4, VAV2, IER5L, NUDT12, HLA-E, FAR2, NT5E, RAB1A, SYT17, SH3YL1, MRPL45, MOBP, SYNE1, IGSF9, NOTCH3, PNMA1, TNFRSF4, RABGAP1, MEP1B, SHANK2, DHRS4L2, BOC, CIZ1, KCNC4, CDH1,
IFI6, BCAT2, SRL, SH2D3A, FHDC1, SLC27A4, SOX14, ZNF335, SETD1A, HORMAD2, LRRCC1, NPNT, FAM76A, ZNF33B, ZBTB37, ZP3, SLC4A11, ATP4A, SORL1, KIF26A, DNAJB6, TTLL5, SPPL3, LAPTM4B, DAPK1,
HK2, AGAP1, FAABTP, SMOC2, COL10A1, CDC16, LMO7, TRHR, B3GNT7, AXIN2, PTN, UPK3A, METRNL, SMAD6, CROCC, KCNJ2, UPK1B, GPR183, CD47, ACTR10, TSC22D2, FOXK1, PHF12, CFL1, HDAC4,
KIF13B, MYADM, EPHA2, MICALL1, PRKD1, POF1B, LTBP4, TBC1D22A, SOCS1, PDLIM2, PLCXD1, PPT1, EGFLAM, LRRC37A3, TPRG1, ZNF621, PTMA, HOXB9, OR4D9, SLC16A5, EXOSC10, CCK, ENPP2, SV2C, MAPK3,
WDR5, GNAI3, CBLC, NDRG1, MVP, KCNIP1, HNRNPR, PTPRU, CDC14C, PCDH10, LRRC28, NFE2L1, TNFSF13B, AGR3, ENO1, SLC35F3, CD300LG, SRCIN1, UBAC1, CEACAM6, SMARCA4, MAPK11, EXT1, ZNF706, TTC14,
CNBD1, LGALS3, USP43, COMMD2, DLX2, CTCF, FGF12, NOSIP, IRF4, TBX20, HIVEP1, FAAH, TMEM165, FOXB2, RABEP2, SYNC

Gene set: KLF5 25053715 ChIP-Seq YYC3 Human
Study: PMID:25053715
